# abnormal mammary gland myoepithelium morphology

Organism: Mus musculus
Source: Mouse Genome Informatics, Mammalian Phenotype annotations of single-gene genotypes

any structural anomaly of the outer cell layer of the mammary gland epithelium bilayer which is located basal to the luminal (secretory) cells and adjacent to the basement membrane; basal cells (aka myoepithelial cells) are specialized epithelial cells that express smooth muscle-specific contractile and cytoskeletal properties; in lactating females, milk is produced by luminal cells, secreted into the alveolar lumen and collected in the ducts for expulsion out of the body through the nipple, due to the contractile activity of the basal myoepithelial cells

Genes whose perturbation gives this phenotype (2):
- Frmd3 (FERM domain containing 3): Frmd3<em1Zhaj>/Frmd3<em1Zhaj> PMID:38959315
- Mrtfa (myocardin related transcription factor A): Mrtfa<tm1Eno>/Mrtfa<tm1Eno> PMID:16847332

Identifier: MP:0013778
Synonyms: abnormal mammary epithelium basal cell layer morphology; abnormal mammary epithelium basal cell morphology; abnormal mammary MEC morphology; abnormal mammary myoepithelial cell morphology; abnormal mammary myoepithelium morphology
Parent terms: is a abnormal mammary gland epithelium morphology
